Relations of Homo sapiens MFGE8 in curated interaction databases, through Pathway Commons

MFGE8 interacts with ABCE1 (BioGRID) [PMID 25659154]; ADAM10 (IntAct) [PMID 26686862]; AHCY (IntAct) [PMID 28877994]; ATF1 (BioGRID) [PMID 25192599]; ATF2 (BIND) [PMID 15546613]; BIRC3 (BioGRID) [PMID 30948266]; BTF3 (BioGRID) [PMID 33644029]; BTNL2 (BioGRID) [PMID 33961781]; CANX (BioGRID) [PMID 35271311]; CCL3 (BioGRID) [PMID 33961781]; CD1A (BioGRID) [PMID 33961781]; CDHR4 (BioGRID) [PMID 33961781]; CLEC12B (BioGRID) [PMID 33961781]; CLEC2B (BioGRID) [PMID 33961781]; CREB1 (BIND) [PMID 15688015]; CTTN (IntAct) [PMID 28877994]; CYB5R3 (BioGRID) [PMID 31536960]; DDX39A (BioGRID) [PMID 32393512]; E2F1 (BIND) [PMID 11799066, 11799067]; E2F4 (BIND) [PMID 11799066, 11799067, 15525513, 15782160]; EGFR (BioGRID) [PMID 35384245]; FOXA1 (BioGRID) [PMID 30572598]; FUS (BioGRID) [PMID 25192599]; GAA (BioGRID) [PMID 33961781]; HADHB (BioGRID) [PMID 31536960].
MFGE8 interacts with HPN (BioGRID) [PMID 33961781]; HTR1A (BioGRID) [PMID 35199941]; ITGAV (BioGRID) [PMID 33961781]; ITGB5 (IntAct/BioGRID) [PMID 26186194, 28514442, 33961781]; ITM2C (BioGRID) [PMID 33961781]; JUN (BIND) [PMID 15546613, 15688015]; JUND (BIND) [PMID 15688015]; LYZL1 (BioGRID) [PMID 33961781]; MTDH (BioGRID) [PMID 22199357]; MYC (IntAct/BioGRID) [PMID 21150319, 35013218]; NAAA (BioGRID) [PMID 33961781]; NAPA (IntAct) [PMID 28877994]; NAPG (IntAct) [PMID 28877994]; NUPR1 (BioGRID) [PMID 32780723]; PDGFRA (BioGRID) [PMID 33961781]; PDGFRB (BioGRID) [PMID 21868707]; PHGDH (IntAct) [PMID 28877994]; PLEKHA7 (IntAct) [PMID 28877994]; POLR2A (BIND) [PMID 15899964]; PRKN (BioGRID) [PMID 35256949]; PRNP (BioGRID) [PMID 36543142]; PSCA (BioGRID) [PMID 33961781]; PTCH1 (BioGRID) [PMID 33961781]; RBL2 (BIND) [PMID 15525513]; RPN1 (IntAct) [PMID 28877994].
MFGE8 interacts with RPRD1B (IntAct) [PMID 28877994]; RPSA (IntAct) [PMID 28877994]; RRBP1 (IntAct) [PMID 28877994]; RSPH1 (IntAct) [PMID 35914814]; RSPRY1 (IntAct) [PMID 28877994]; RYBP (IntAct) [PMID 34316702]; SAFB (IntAct) [PMID 28877994]; SDC4 (IntAct) [PMID 28877994]; SDF2L1 (BioGRID) [PMID 33961781]; SEC13 (IntAct) [PMID 28877994]; SEC23A (IntAct) [PMID 28877994]; SEC23B (IntAct) [PMID 28877994]; SEC24C (IntAct) [PMID 28877994]; SEH1L (IntAct) [PMID 28877994]; SEMA7A (IntAct) [PMID 28877994]; SEPHS1 (IntAct) [PMID 28877994]; SEPTIN2 (IntAct) [PMID 28877994]; SEPTIN7 (IntAct) [PMID 28877994]; SERPINH1 (IntAct) [PMID 28877994]; SET (IntAct) [PMID 28877994]; SETD1A (IntAct) [PMID 28877994]; SF1 (IntAct) [PMID 28877994]; SFPQ (IntAct) [PMID 28877994]; SFTPC (BioGRID) [PMID 33961781]; SGF29 (IntAct) [PMID 28877994].
MFGE8 interacts with SGTA (IntAct) [PMID 28877994]; SH3GL1 (IntAct) [PMID 28877994]; SH3KBP1 (IntAct) [PMID 28877994]; SHKBP1 (IntAct) [PMID 28877994]; SIPA1L3 (IntAct) [PMID 28877994]; SLBP (IntAct) [PMID 28877994]; SLURP1 (BioGRID) [PMID 33961781]; SMN1 (IntAct) [PMID 28877994]; SMN2 (IntAct) [PMID 28877994]; SMTN (IntAct) [PMID 28877994]; SNRNP70 (IntAct) [PMID 28877994]; SNW1 (IntAct) [PMID 28877994]; SNX9 (IntAct) [PMID 28877994]; SORBS1 (IntAct) [PMID 28877994]; SORBS2 (IntAct) [PMID 28877994]; SOX2 (BioGRID) [PMID 34732716]; SPINT1 (IntAct) [PMID 28877994]; SPTAN1 (IntAct) [PMID 28877994]; SPTBN1 (IntAct) [PMID 28877994]; SQSTM1 (IntAct) [PMID 28877994]; SRC (IntAct) [PMID 28877994]; SRRM2 (IntAct) [PMID 28877994]; SRRT (IntAct) [PMID 28877994]; SSR1 (IntAct) [PMID 28877994]; ST14 (BioGRID) [PMID 33961781].
MFGE8 interacts with STOML2 (IntAct) [PMID 28877994]; STON2 (IntAct) [PMID 28877994]; TAF1 (BIND) [PMID 15899964, 15988478]; TAFAZZIN (BioGRID) [PMID 33961781]; TEX101 (IntAct/BioGRID) [PMID 30097533]; TMPRSS13 (BioGRID) [PMID 33961781]; TMPRSS4 (BioGRID) [PMID 34709727]; TRGV3 (BioGRID) [PMID 33961781]; TRIM67 (BioGRID) [PMID 36215168]; UBE2O (BioGRID) [PMID 36273042]; UGT1A7 (BioGRID) [PMID 33961781]; USP14 (BioGRID) [PMID 36596780]; VEGFD (BioGRID) [PMID 33961781]; YTHDF1 (IntAct/BioGRID) [PMID 26186194, 28514442, 33961781].
MFGE8 is in a complex with IL15 (CORUM) [PMID 29535850].